Gene list: t69-brown-adipose_female_1w
Species: Rattus norvegicus (genes given as human orthologs)
Database: Harmonizome dataset MoTrPAC Rat Endurance Exercise Training
Description: rat tissue sample identified by [tissue]_[sex]_[age in weeks] (Molecular Transducers of Physical Activity Consortium)
Set type: tissue sample
Association: gene-tissue sample association by differential expression of gene across tissue samples
Measurement: gene expression by RNA-seq

High expression (1207):
RIPPLY3 TNN GALNT5 HCN1 PDE11A PNMA2 CLDN10 DCX ANGPTL6 TSPYL5 DCDC2 DUSP9 VWA3A DSG2 IBSP SLC30A2 REC114 TTC12 COLQ KRT222 ECT2L NALCN CGN TMEM196 SGO1
RAI2 BRINP2 HCN3 PCARE C5 NUP210L SYNDIG1 SCRT1 TNNT2 LRRC66 WNK2 SPIRE2 ASPH PPP1R1B DEPDC1B SERPINI1 DIPK1C ADGRB2 FSBP GRM8 CACNA2D1 SOWAHA SLC4A4 GPR63 KLHL34
GLI3 PCDHB10 HAGHL EPHA7 SCN1A TRIM6 GNAZ HMGB3 TYW3 CAPN6 PPP1R10 GMNN SLC9A2 SIVA1 DIDO1 FREM2 KLHDC8A NALF2 HORMAD2 MEX3B DOK5 CATSPER4 WNT2B GPSM1 EDIL3
DOCK3 SAMD15 ADH7 SLC13A4 HSF2BP OSBP2 PCDHB2 SEMA3A CEACAM18 WNT10B PLCXD2 FGF13 PIK3C2G FGFR3 KDM6B DPF3 GMPR EDAR CNKSR1 CRABP1 PFN2 PGLYRP1 RRP12 NEXMIF NNT
KCNJ13 KCNIP1 MEX3A PTGES3L SPATA20 EML6 ANK3 MYO15A SPRY3 BTBD19 BMP8A SPTB CRYAB NCOA5 HNRNPH2 FJX1 HPGD SAMD5 RIMS2 ARTN NYX CDH26 MN1 PMEPA1 EFHC2
CTRC VXN DDX31 SCEL PEG3 RBM20 CELSR2 KIF27 FBXO27 PAXIP1 CAND2 NRSN2 TMEM151B LGI3 TMEM116 SPEN SPEG TMEM121 KLHL33 NHS FAM135A PLAAT1 TACC2 ILF3 CFAP300
TPM1 CTXN3 HAS3 MSX2 RABEP2 SHISA3 TMCC2 SYNM CCDC39 FAM81A SEL1L3 XKR7 FHL1 UTP25 PGAM5 DPEP3 GAP43 TRIM36 SVIL CRYBG2 WDR4 VASH2 GAL3ST4 FBN2 NPTX2
PRICKLE1 KCNE5 ENTREP1 SCN9A SAMD4A HIVEP2 ADAM22 PCDHGB4 C4BPB AMOT ZBTB3 TFCP2L1 NOS1 LIX1 RPRD2 SUPT6H TRPV6 DNAJC27 EPB41L4B UTP3 KLHL38 NEXN LARP6 TMEM52 RNF40
TENT2 SYCE1L HEPACAM2 FOXH1 FAIM SLC25A12 DDX5 CTNNA3 SPATA24 JPH1 SDK1 CCDC146 NACA LDB3 BLOC1S2 PITX3 PLK3 ANKRD52 CLDN4 PODXL2 SLU7 ARHGEF26 BLOC1S4 MED21 KCNJ12
RFX7 CAMKV RNF32 WDR90 HAS1 SYNPO2 BMAL2 FSD1L STRN3 ATP10B ECE1 VPS25 TRIB1 DSEL SMPDL3B IL17RB JAGN1 CYS1 HECW1 UBE2QL1 KCNMA1 TBC1D13 DVL3 SESN2 CLDN19
PTPN3 PHRF1 SSTR1 HOXB2 SKI RELL2 TIGAR PREB SCN1B TMOD1 PDLIM3 ZNRD2 EXOC3L2 BIK UBAP2 TRIP11 DDX24 UBAP2L NCOA1 CPLX2 MATN4 DNAL1 USP13 RTN2 LCA5
AQP3 FAM229B FLNC EIF4G2 CHST5 CFI WARS2 MPP3 MISP IPO13 CPVL SLC27A6 STAU2 FKBP3 MUSK OGFRL1 SCN4B OTUD3 TUBG2 PROB1 RPS6KA2 FHL3 SRCAP POM121 HEATR3
DUSP26 FSD2 AP4E1 TAB3 AMMECR1L ASB14 CRISPLD1 CRYM SHLD1 ACTL6A TAF1C DDIT4L TNNC1 RBM22 NF2 ZSWIM9 SCARA3 CFAP45 NPPC NSG1 EIPR1 ARHGAP6 NLE1 NDUFB2 BAZ1A
BCL9L ARHGEF7 ZSCAN18 ASB2 MT3 FKRP PDE1A MSANTD3 ADCY2 ILDR2 HRC BMP5 MYH6 USP38 HHATL ZNF660 PDP1 FAM222A NR4A3 DNAJC17 SLC38A8 ZPBP2 MYOZ3 NT5C3B ROCK2
NECTIN4 CAVIN4 FNDC4 ZKSCAN4 GTF2F2 RGS20 MSRB3 WIPF3 PRRC2A RAPGEF1 EGLN3 SLC16A4 TRMT10C DDX28 CFAP210 NOL6 PLA2G2C ARVCF VGLL4 TMEM38A NOCT NOVA1 IFT81 MECP2 FLNB
EYA4 MIEF1 NELL2 COL9A2 BIN1 BRD2 GRIN2C ORC4 RUNDC1 PRKG2 NEURL1 HSPB6 GRIA2 SLC25A21 PPM1J DENND2C ITM2A FTSJ3 TMEM107 DNAJC6 MTMR11 PLEKHD1 QRICH1 MAPRE2 BRPF1
ADCY3 TTC21A PCGF1 SEC14L5 U2SURP ACKR3 INPP4A SRGAP1 MAP9 USP10 MSS51 GPR39 CRK LRRC8B CAMSAP1 CLCN2 CCDC136 SRRM3 DLG2 SMTNL2 PPAN TOX4 NOL9 EMID1 DDX20
ANKRA2 LGALSL PHKA1 CDKN3 SCHIP1 KPNA4 CCDC106 NTMT2 DMRTA1 SLC12A2 HMGXB3 YLPM1 IKZF5 FYRD1 RAB26 TMEM181 E2F6 OBSCN RFX4 RNF6 PIERCE2 NCAM1 CHPF2 SLCO3A1 TPM2
STC1 SPRYD4 SREK1 PCDHB15 PARVB LIMCH1 VSNL1 LRRC4 YRDC NAA40 RIOK2 INHBA PHKG1 PRSS23 APTX GTF2E1 SAP30 GOLGA3 GPX7 CSRP2 NIM1K POLR1E CAMK2A NOLC1 NEU3
MLIP SSX2IP IGSF11 GULP1 PRPS1 MAP4 UTP18 LRRC2 TARBP1 UBE2D1 KLHL13 ROS1 PKIA TAF1A SPRYD7 PACSIN3 KBTBD8 CENPI ILKAP ELFN2 SYNC CCDC8 AQR LRRC39 POPDC3
MEF2C BUD23 PIK3C2A EML1 TSPAN18 URGCP ROBO1 THNSL1 PER2 ASB16 ESF1 PRPF3 DDX52 HCFC2 TMEM35A SGF29 ALPK3 PHOX2A RASD2 IL12A RNF207 ASB7 MLX IPPK IL1RAP
KLHL11 MTDH SSMEM1 KCNQ5 TULP4 MOK PPRC1 GNL3 YTHDF2 ACSL6 ORC6 JSRP1 ANKS6 RDH12 SV2B TMEM204 GEMIN7 HNRNPU COL4A5 FANCE SHF SH3GL2 PPIH SCN4A NR2C1
TAF2 TUBB4A GPC6 MRPS2 CLK1 SCN5A FASTKD5 GPATCH4 TMOD4 KCNN3 SPOPL SLC30A7 STX11 UAP1 TASP1 IFT56 SNX19 CRYZ MEOX1 GRB10 DHX36 WDR97 SLC8A3 MEF2A EYA1
PEF1 PRKCA ZGRF1 ARHGAP44 STEAP1 SKIL LNX1 AHDC1 CHD9 RPS6KC1 PRKAR1B ADRA2B PLEKHG3 DES SLC6A6 SOS2 MOB1B LIMK2 KCP FAM222B FAM180A TRIM55 FBXO34 MTHFR BPNT2
KLHL18 CETN3 JPH2 CPEB3 KCNA7 SLC71A1 VEPH1 TTC27 BMPR2 ZSCAN25 FAAP100 WDR12 AMH NOG SAPCD1 TMEM151A SEC23IP TSSC4 RIN1 ADSL EIF4ENIF1 DNAJB5 FBRSL1 SUN2 PMPCA
VEZF1 ITGAV TMEM39B ADGRG3 HTATSF1 NME5 RSPO3 RALGPS1 MVB12B SYNGR4 CASQ1 IRAK2 TMEM168 PLPP7 KDM8 ST3GAL2 TP63 NR5A1 TICAM1 POMT2 POC1A SEMA3E TPCN2 COX7A2L CHFR
LRRC14B NIFK MLPH RASGEF1C HSPA8 RAB22A MIB2 SLC7A6OS AKAP11 PTGER1 ACKR2 MIER2 DUOX2 TNNT1 SMAD7 SLC7A5 PENK PHF23 AK5 PCDHB9 TXLNB BTC ATP2B3 SPIN4 INTU
MLH3 CHAC1 WDR46 PPP4R1 RARA KLF3 TBX19 KIRREL2 SCAF4 CABLES2 COLGALT2 PLEKHA3 ZNF106 MTRR ABCC2 SLC39A14 POLR1H TLK2 CAB39 ERCC6L2 ENO3 GCLC TMEFF1 NTSR2 PGM1
SFMBT2 JOSD2 FZD9 PDE4A RAPSN SRL NT5DC3 CMYA5 COG6 BLTP3A ZSCAN2 STYXL2 CEP112 FOXO6 PCYOX1L SMARCA1 KIAA1217 IGSF1 THSD4 LRP6 TRMU IGHMBP2 TUBGCP6 MED1 EPHA3
LRRC41 CMTR2 DNTTIP2 FAM220A KPNA1 PKNOX2 SUMF2 MYADML2 IQUB FKBP10 DAB2IP FPGS PLEC ITGB1BP2 CDK5RAP3 USP2 KCTD15 TOMM20 SLC4A3 HSD17B14 POLRMT REEP1 CXCL17 PRKAG3 FHOD3
ERCC4 SH3BGR TATDN2 PYGM PDE4DIP PRMT8 SPATS2 DRC2 FOXN3 FLRT2 FAM53C PNMA1 GALNT17 CARS1 TENM3 FCRL2 RAD51C LTV1 RASEF PSME3 LMBRD1 MEAK7 SMARCD1 ARMH3 FBXO10
DNAJC2 KLHL31 GTPBP4 FBXL17 ANKRD37 TIAM2 PKDREJ RASGRP3 BTBD9 NTF3 CRISPLD2 XIRP1 ZDHHC5 SLC3A2 ACHE IRF2BPL OTUD6B ETFA HSPA1L EMX2 NUDT19 ATF2 DLGAP3 KCNC4 RRP9
IFT80 CHMP4C NDEL1 PRCC DUSP4 MORC2 UNC5C SMUG1 GRWD1 ADAMTSL5 GANAB MYOM1 SDHAF1 TMEM178A CHRDL2 LAMB1 DDX42 CDH15 SNRK TRIM72 PCGF3 CACNG7 HCFC1 MAP3K10 GLS
CTTN HSPB7 P2RY14 NYNRIN PERM1 RNPS1 NXPH4 ADAM15 CAMSAP2 KRT79 TMTC1 ASB4 PPARGC1A FAM117B AP2A1 SAP30BP PRTG MPHOSPH10 MYPN NEGR1 DUSP16 DNAJA1 ETV3 CACNB1 NCOR2
GCNT2 GPAT3 APOBEC2 AEN MFSD2A YWHAG MELTF KLHL23 SOAT1 SPRED2 KIAA1328 KLHL41 GOT2 USP24 MTPAP TMEM214 RINT1 GPAA1 ELL3 CIROP COA7 NELL1 FHIP1A NPY1R CALB1
RREB1 ENY2 PRRC1 SNAPC1 TTC32 RBMS3 HEXIM1 VEGFA RAB10 TPST2 ADAM17 CHAMP1 HMGN3 PRMT5 TTLL13 CLIP1 CYTH1 KDR CERCAM MDGA1 EMILIN2 ZBTB22 DESI1 WBP1L DNAI4
FUNDC2 DDX39B BICC1 RNF182 THAP7 SYPL1 FLAD1 MRGBP DDX3X ACKR4 RND2 AUTS2 KIF9 NDRG1 DGKH SNU13 TSLIG3B FBXO41 TIMM23B TLL1 LYPLA2 MDM4 CUL2 ARHGEF25 LSM1
PIP5K1A DCAF6 DHX15 FOXD2 NXF1 EPDR1 TMEM109 PPP2R3A CTDNEP1 NUDT3 DNAI7 TXNDC9 MDM2 WDR89 STX2 DENND6B SPP1 DLL1 MYOM2 CEP43 SEC23A SH3BP5L TRDN PGAM2 OBSL1
RTL9 STRA6 COQ10B MRPS18C FPGT FAM184B MED22 SCNM1 MFAP2 ANKRD29 TNKS CMKLR1 SMIM5 DUSP5 TMEM41A NDRG3 PPL LPAR4 AKAP6 GALNT1 DNAH11 RTF1 DCTPP1 PYGO2 PDE1C
MYO18B UBE2N ZW10 ARHGEF16 CXXC1 CD164 LMO7 NOP56 GRTP1 TBL2 MAL2 LHPP MRM1 SYNPO2L TMPRSS5 ANG UBALD1 GALNS GARNL3 PCSK7 PUS3 ETHE1 FBLN7 NRG2 SFPQ
SCX PICALM FNDC3A KBTBD2 SEMA6C BCL3 METTL13 DOK7 HACD4 SHISA2 RBM27 RCC1 MAGIX PTCD1 PHAX DPYSL2 TCEAL1 CUEDC1 POP1 GRIN2D TRIM54 NOP14 DHX30 SFXN4 CXCL1
CLOCK MOCS3 GPCPD1 HSD17B13 CLNK CLDND1 PDXP ERO1A MRNIP TMEM39A NRAP HNRNPAB LLPH KPNA3 BMPR1B UBA2 DHRS7C SIM2 TSLIG3A HOMER1 DACT1 RBM19 RIC8B NME7 CAMK2G
ATF4 RBKS NDUFAF4 ISG20 SIRT6 CHPF ZFR2 DYRK3 DOLK SLC7A10 ARHGEF17 GOT1 PMEL RXFP1 PPP4R3A HAUS7 BARX2 CBFA2T3 ALG12 RBFOX1 PLA2G12A ASB1 USP19 TUBGCP5 AGL
NUP107 UTP20 B4GALNT4 CFAP141 ST18 CREB5 EIF1AX NFIC TCF12 ANKRD23 LMOD3 SLC9A6 PROCR RHOC SH3RF2 KLHL27 RBM38 FIZ1 RWDD3 MPDZ HIF3A PPEF2 DDA1 CLEC1B HSPBP1
PRDM2 LSAMP LRRC17 GSE1 HNRNPC GRIA3 MTM1 ADAMTSL2 DUSP3 NEB INSL3 PANK4 MBNL2 DOP1A CDPF1 SMARCC1 ATG4D FKBPL NAA50 ROR1 TM9SF1 MAN2B2 DET1 PPP6C DHX38
BMF HTR2B TNFRSF18 MYH7 GTF2H2 ST8SIA5 ZFAND2A CNOT4 BMP15 CHCHD5 NHSL1 LETM2 PNO1 CSDE1 COX6A2 ZBTB11 ROBO2 STK32A CD2BP2 LUC7L2 SHANK1 TLN2 EIF2B1 MTMR6 SPSB1
FOXO1 FKTN SERPINE2 FASTKD4 TSPEAR RBM5 TM9SF4 USP47 SLC25A4 SERINC2 ABHD17B B4GALT6 SMARCA5 FDX2 SLC38A1 CPSF2 GPR160 CLK4 ADNP2 BEST3 DTNA MMP16 REM1 RAB6B IGFALS
FOXN2 KCTD6 ATRN MAPKBP1 MAP1B DNAJC1 ANO4 HIVEP1 CHRM3 PKP1 PFKM KLF9 ASCL3 DHX9 ACTR6 B4GAT1 SZRD1 ERBB2 PLCD3 DYRK1B SMYD1 CYP1A1 EVC KLF7 ARHGAP1
NHERF2 ATG9A EXTL3 ALG5 MOCS1 MUC6 CSNK1G1

Low expression (400):
ITIH4, CELF6, UPK1A, CCNB1IP1, EML5, EXO1, WDR86, VSTM2B, KRT7, MESP2, KIF14, NAP1L2, MYCN, CD164L2, GPR173, DERL3, LRRC34, OTUD7A, IL12RB2, NEK2, ZPBP, CDCA7L, LYZL1, BEND4, ZCCHC18,
CENPT, ST8SIA1, ATP8B3, BICDL1, BCL11B, KCNK1, ACOD1, KNSTRN, GRIN3A, APBA2, FCGR3A, RTN4RL2, ACP3, TOR4A, CARD14, XAF1, SPNS3, RINL, GBP5, ERICH2, IL1A, CD3D, MYBL2, CD96, LRRIQ4,
GBP7, MARCHF10, IGF2BP1, SUSD3, PTGDR2, TAP1, ERCC6L, BARD1, PSMB9, DNAI1, IPCEF1, FAAH, IRGM, TUBB2B, RASGEF1B, ARHGEF4, SPC25, GALNT3, MOB3A, NCAPG, DTX3L, LRRC27, KIF24, FASLG, GBP4,
CDK1, ASF1B, WDR91, CDH3, PSMB8, CENPU, BRSK2, BCL2L12, SLC23A2, CD3E, SEPTIN6, SKAP1, TRAIP, EPSTI1, UBXN11, CACNA1B, KCNC2, CCNF, EME1, ANKRD42, GBP2, ANAPC7, CASP1, FAM13C, LGR5,
CLU, PKIB, AP1S3, E2F2, CFAP44, KCNG4, FAM107B, WNT9A, NCF1, CYFIP2, PRR36, HES2, HSH2D, IL1RN, SCIMP, RFC3, MGAT5, AGO4, UHRF1, SPATC1, TM4SF19, DNMT1, HNF1A, DNASE1L2, INCENP,
AUNIP, ICAM5, GSDME, EHMT2, RPA3, CBLC, TRIM59, KLHDC4, TXK, CEP55, HTATIP2, RCCD1, ATP13A2, WARS1, AKNA, SINHCAF, HYKK, ANKS4B, CHSY3, C3, JAK2, TAP2, GPR171, CALHM6, IGSF9B,
STAT4, DBNL, KIF15, HCLS1, RBL1, SH3BP4, TMEM131L, CCNG2, ALK, CAMK4, CCR6, HCK, CXCL10, PROKR1, CATSPERD, RNF138, NFAM1, CBLB, CXCL11, CYP7B1, RMI1, DNAH9, NUP93, PSME2, ARRB2,
PSD4, NINJ2, CCL19, BDH1, PARP10, STAT2, SPINDOC, CDCA2, MIS18A, TOP2A, MND1, IRF8, PARP14, PBK, CCNA2, PARP9, NEURL1B, SEMA4A, MYB, LMBR1L, VCAM1, GZMK, SLC60A1, CHI3L1, ITGAL,
PSMD5, KCNK7, CORO1A, ADGRG5, ZAP70, TONSL, RAB11FIP1, FAM53B, ING2, PALB2, FOXP4, PRAM1, OCIAD2, PIK3R5, SEC22C, KCNK2, SPEM1, STK38L, RGS10, TNFAIP3, AMPD2, SF3B6, LGALS13, TCF3, LCP1,
HMGB2, CARD11, CNOT6L, MS4A4A, MX1, ARHGAP30, RBPJL, CHTF18, GRK3, FLT3, RRM2, RNF208, HJURP, GRB2, MCM5, CD74, RFC2, STMN1, COL9A1, PLEK, VPS26B, RACGAP1, CITED2, NCKIPSD, GRK4,
RNF213, HTR7, SLC66A1, KLHL2, TNFRSF14, XCR1, CCR5, KIF23, THEMIS2, NMB, UBP1, ARHGAP9, ARHGEF6, CORO1B, RETREG3, SAMHD1, DSN1, BIRC3, ULK1, ICAM1, MOCOS, SERINC5, HK3, SLC10A1, RNF38,
RPS6KA1, CIITA, NAA11, SESN3, PARVG, LCK, XKR5, KIF11, GNB3, CCDC88B, NPTX1, IL18RAP, HCST, SH3BP1, FAM184A, EDRF1, HHIPL1, SLC25A28, H1-5, CFAP77, ASS1, RNF114, WRAP53, NIPAL1, CCNE1,
BCL11A, CDHR1, ACTR8, TFR2, ATP23, BCAT1, CTSW, ARL5C, SAPCD2, CACNB2, IFI44, SLC11A1, APAF1, IGSF6, PML, RALGDS, PAK1, TMEM268, SLAIN1, MKX, CHAF1B, PTPRE, COL25A1, DNAAF1, MKI67,
ATRIP, NEK1, NIN, HDGFL2, TTC39A, MEFV, ARRDC1, SEPTIN9, TCF20, TCF7, GRK6, CYBC1, DLK1, SKP2, SLX1B, TRAF1, GALNT18, MARVELD2, MED6, TNFRSF4, TRADD, POLD3, PPT1, FBH1, NEK8,
TAFA5, KMO, EFNB3, RAB30, GGN, BCL2A1, RHPN2, SLA, CBLN3, KLHL3, MAB21L3, SCML2, PREX1, FCHSD1, ART4, SLC15A4, NFKBIE, ARID4A, NFKBIA, TAPBP, FCHO1, NAPSA, TMEM234, SCNN1G, RELT,
DEPDC1, FGR, MYO1F, AURKB, TTC7A, INTS13, NHEJ1, BAIAP2L2, MSI1, SNX9, SCN8A, CAGE1, TPX2, CD80, TMEM229B, PIWIL4, BHLHE22, MARCHF3, SLCO4A1, RFX5, MPLKIP, CCL4, KLHL7, RASSF6, TNFAIP2
